GTEx Brain 20-29 vs 60-69
Homo sapiens, Enrichr library GTEx Aging Signatures 2021

Set type: genes differentially expressed between older and younger samples
Resource: https://gtexportal.org/

Up-regulated or higher (250):
ID3, VSIG4, LINC00165, FPR3, CXCL2, SPOCD1, CCL19, HLA-DQA1, GPR82, GFAP, VENTX, AGTRAP, IFITM1, NAGS, GBP1P1, PDLIM1, AQP1, OR7A5, PLAC8, SLC39A12, CA5A, CXCR2, PLAAT4, FFAR2, CR1,
LURAP1L-AS1, PRF1, LNCTAM34A, ALAS2, HLA-DQB1, H1-2, ADGRE1, KCNQ1DN, AHSP, VNN2, HOXB7, GBP2, ACE2, GAPLINC, PTGER1, NUP62CL, APOF, SERPINA5, TMEM92, RN7SL477P, NAPSB, CST7, RNASE2, HP, RPS4Y1,
RBP7, GTF2A1L, FAM167B, MTND4P35, CHI3L1, LOC101927189, SLC14A1, IL2RG, CLDN5, HSD11B1, APOBEC3A, CXCL9, GGT5, GZMB, LOC101930421, SCGB1D2, RPS14P1, SH2D1A, IFITM2, MT1H, SPAAR, LINC02207, LOC112267895, ADH1B, SOCS3-DT,
AADACP1, XCL2, CXorf65, BTNL8, MT2A, FOXB1, LOC105370791, PDZK1IP1, MS4A7, TNFRSF10C, LINC01659, MS4A4A, PDK4, HBA2, RBPMS-AS1, SLC1A7, CHI3L2, ECSCR, LINC00463, KIR2DL4, SLC6A12-AS1, C10orf105, KIF19, PF4, HOXB6,
CD2, FCN1, TXLNGY, OMD, CD44, SENCR, APOBEC3H, CFH, TMPRSS3, SULT1C2, SELP, KCNJ15, GDF15, ALOX15B, FCGR3B, CXCL11, C1QL4, IL33R, PCK1, TSPAN8, MS4A14, LINC00940, UHRF1, CLEC5A, GPR141,
HTRA4, LINC03123, EDA2R, LCN10, HBB, FXYD4, PLA1A, SLC26A5-AS1, NUTF2P6, KCNG4, HBA1, CRIPTO, PLAC9P1, LILRA5, CATIP-AS1, ACP5, ITGB4, PELATON, EIF1AY, MS4A4E, CXCL1, NFE2, HMOX1, FAM225B, LINC01740,
PPBP, CXCL10, LINC02817, PICSAR, WDR38, SULT1B1, LINC01010, LINC01088, ZFY, OTOS, LINC02356, FOLH1B, TMEM150B, CFI, TREML3P, C1orf87, S100A3, DTHD1, IRX3, TAF5LP1, TMEM238L, LOC105373347, HSPB1, ID1, CLEC4E,
CSTA, MT1G, LILRB3, LINC01785, SMN2, HLA-DRB5, MYOT, NUPR1, HOTAIRM1, ASB4, CD163, NME8, BTNL3, LOC105374811, LDLRAD4-AS1, HMGA2-AS1, FOXJ1, GZMA, FAM187B, CCL4, EN1, ARHGEF5, HSPA6, NXF3, ATOH8,
NTRAS, FKBP5, SLC22A16, SHISA3, ADARB2-AS1, IFITM3, LOC100132834, AEBP1, CDA, GZMH, RGS1, TMT1B, RNASE3, CXCL3, LINC01265, S100A8, FAM225A, SERPINA3, SLC28A1, PTGER2, ANXA13, CEACAM4, PLIN4, CT69, CP,
OLAH, TUBAL3, LCN6, SLC52A3, GAPT, RPL13AP2, SAMMSON, CCL20, LOC101929494, SOD3, CD79B, ITPKB, DDX59-AS1, APLNR, ADGRE3, FCGBP, LINC01684, P2RY2, AZGP1, MS4A6A, C4A, KLRF1, C4B, FAM3D, XXYLT1-AS2

Down-regulated or lower (250):
ADAM11, ADAMTS16, ADAMTS16-DT, ADCY1, ADD2, AFF2, AGAP2, AIRN, AKAIN1, AKAP5, AMPH, ANKRD34C-AS1, ARK2C, B4GALT6, BDNF, BMS1P10, C11orf87, C1QL3, C3orf49, C3orf80, C6orf141, CALB1, CALN1, CAMK4, CASC18,
CBLN4, CCDC177, CDH12, CDH18, CDH22, CDK5R2, CHGB, CHRM4, CHRNA3, CHRNB2, CHRNB3, CIMAP2, CNR1, CNTN5, CNTN6, CNTNAP5-DT, COL19A1, COL25A1, CPLX2, CRYM, CYP26B1, DGKZP1, DIRAS2, DLGAP1, DOK6,
EFNB3, EGR4, EIF4A2P4, ENC1, EPHA5, ERFE, ERICH3, FAM163B, FAT2, FRAS1, FREM3, FRMPD4, GABBR2, GABRA1, GABRA6, GABRB2, GABRD, GABRG2, GAD1, GALNT17, GALNTL6, GAP43, GDA, GLS2, GLT1D1,
GNG13, GPLD1, GPR149, GPR158, GPR22, GPR26, GPR52, GPR78, GRIN2B, GRM1, GRM5, HAPLN1, HCN1, HCRTR1, HNRNPCP3, HPCAL4, HTR1A, HTR5A-AS1, IGFBPL1, IL1RAPL2, KCNH1, KCNH7, KCNIP4, KCNJ3, KCNS2,
KCNT1, KCP, KIAA1549L, KIF12, KIRREL3-AS3, KLHL34, KLK5, KLK7, KRT16P6, KRT222, KRTAP5-AS1, LINC00488, LINC00507, LINC00996, LINC01007, LINC01115, LINC01331, LINC02133, LINC02268, LINC02857, LOC100129138, LOC101928517, LOC285626, LOC285766, LOC401957,
LRRC38, MAL2, MAP2, MARCHF4, MBL3P, MCHR2, MEIS3, MICAL2, MLLT11, MMP24, MTHFD1P1, MYT1L, MYT1L-AS1, NBEA, NDST4, NELL1, NELL2, NEUROD1, NEUROD2, NEUROD6, NMNAT2, NMU, NNAT, NPTN-IT1, NPTX1,
NREP, NRG1, NRK, NWD2, NXPH2, NYAP2, OLFM3, OR1F1, P2RX2, PACSIN1, PCDHA6, PCDHA8, PCDHA9, PCDHAC1, PCDHAC2, PCDHGC5, PCP4L1, PGM2L1, PIP, PITPNM3, PKD1P5, PLCXD3, PLPPR4, PLSCR5, PPM1AP1,
PPM1E, PRKCB, PTHLH, PTPN3, PTPRD-DT, PTPRR, RAB15, RAB3B, RAB3C, RASGRF1, RASGRP1, RBFOX1, RGPD1, RGS7BP, RGS8, RHOXF1, RIMS1, RIMS4, RNVU1-19, ROBO2, RPL7AP24, RPSAP69, RXFP3, SCN2B, SERTM1,
SERTM2, SHANK1, SHISAL1, SIAH3, SLC12A5, SLC17A7, SLC32A1, SLC4A10, SLC6A5, SLC6A7, SLC8A2, SMIM17, SNAP25, SND1-IT1, SOWAHB, SPATA46, SPHKAP, SPTB, SSTR4, ST8SIA2, STMN2, STX1A, STXBP5L, STYK1, SULT4A1,
SV2B, SVOP, SYN2, SYNGR4, SYT1, SYT13, SYT2, SYT4, SYT7, TBC1D3L, TMEM151B, TPH2, TRHDE, TRPC5, TSSK5P, UNC13A, UNC5D, UNC80, VSNL1, WNT8A, WSCD2, XIST, ZCCHC12, ZNF804B, ZP2
